Organism: Homo sapiens
Source: miEAA, miRPathDB GO Biological process mature

microRNAs (1):
- hsa-miR-422a

microRNA set: nucleoside phosphate catabolic process
